Gene list: PMC7060614 F1
Species: Homo sapiens
Database: Enrichr library PFOCR Pathways 2023
Study: PMC7060614
Set type: genes read from a pathway figure of a published paper
Resource: https://pfocr.wikipathways.org/

Genes (11):
- CPS1 (carbamoyl-phosphate synthase 1)
- CTH (cystathionine gamma-lyase)
- MCC (MCC regulator of Wnt signaling pathway)
- MCEE (methylmalonyl-CoA epimerase)
- MMAA (metabolism of cobalamin associated A)
- MMADHC (metabolism of cobalamin associated D)
- MMUT (methylmalonyl-CoA mutase)
- NAGS (N-acetylglutamate synthase)
- OTC (ornithine transcarbamylase)
- PCCA (propionyl-CoA carboxylase subunit alpha)
- SDS (serine dehydratase)
